Set: diamond-blackfan anemia
Species: Homo sapiens
Database: Harmonizome dataset DISEASES Curated Gene-Disease Association Evidence Scores
Description: A congenital hypoplastic anemia that is characterized by anemia (low red blood cell counts) with decreased erythroid progenitors in the bone marrow and has_material_basis insufficient levels of red blood cells due to bone marrow dysfunction. (Human Disease Ontology, DOID_1339)
Set type: disease
Association: gene-disease associations by integrating evidence from manual literature curation
Measurement: association by literature curation

Genes (12):
RPL11, RPL15, RPL26, RPL35A, RPL5, RPS10, RPS17, RPS19, RPS24, RPS26, RPS29, RPS7
